Organism: Mus musculus
Source: miEAA, miRWalk GO mature

microRNAs (2):
mmu-miR-122-5p mmu-miR-15a-5p

microRNA set: GO0006778 porphyrin containing compound metabolic process
